Disease: amyotrophic lateral sclerosis type 5
Species: Homo sapiens
Database: Alliance of Genome Resources disease annotations
Description: An amyotrophic lateral sclerosis that has material basis in mutation in the SPG11 gene on chromosome 15q21.
Identifier: DOID:0060197
Synonyms: ALS5; amyotrophic lateral sclerosis 5; juvenile amyotrophic lateral sclerosis 5
Parent terms: is a Juvenile Amyotrophic Lateral Sclerosis
Evidence codes: IAGP association of genotype and phenotype

Associated genes (1):
- SPG11 (SPG11 vesicle trafficking associated, spatacsin): implicated, IAGP
